# Cnnm3

Organism: Mus musculus
Source: miEAA, miRTarBase mature

microRNAs (23):
mmu-miR-1192, mmu-miR-1946a, mmu-miR-1946b, mmu-miR-1952, mmu-miR-24-3p, mmu-miR-298-5p, mmu-miR-3065-5p, mmu-miR-338-3p, mmu-miR-34a-5p, mmu-miR-34b-5p, mmu-miR-34c-5p, mmu-miR-350-3p, mmu-miR-363-5p, mmu-miR-449a-5p, mmu-miR-449b, mmu-miR-449c-5p, mmu-miR-466g, mmu-miR-486a-5p, mmu-miR-486b-5p, mmu-miR-495-3p, mmu-miR-546, mmu-miR-703, mmu-miR-709
